Pituitary Neoplasms
Rattus norvegicus, Rat Genome Database disease ontology annotations

Neoplasms which arise from or metastasize to the PITUITARY GLAND. The majority of pituitary neoplasms are adenomas, which are divided into non-secreting and secreting forms. Hormone producing forms are further classified by the type of hormone they secrete. Pituitary adenomas may also be characterized by their staining properties (see ADENOMA, BASOPHIL; ADENOMA, ACIDOPHIL; and ADENOMA, CHROMOPHOBE). Pituitary tumors may compress adjacent structures, including the HYPOTHALAMUS, several CRANIAL NERVES, and the OPTIC CHIASM. Chiasmal compression may result in bitemporal HEMIANOPSIA.

Identifier: DOID:9002234
Synonyms: neoplasm of pituitary gland; pituitary gland neoplasm; pituitary neoplasm; Pituitary Tumor; pituitary tumors
Parent terms: is a hypothalamic neoplasm; is a pituitary gland disease; is a Endocrine Gland Neoplasms
Child terms with annotated genes: pituitary cancer (1); pituitary gland benign neoplasm (25)
Evidence codes: IDA direct assay; IEP expression pattern; IMP mutant phenotype; ISO sequence orthology

Genes annotated directly (18):
- Rb1 (RB transcriptional corepressor 1): IEP PMID:10022766
- Drd2 (dopamine receptor D2): ISO from CTD PMID:12727942
- Gnas (GNAS complex locus): ISO PMID:2549426
- Prkca (protein kinase C, alpha): ISO PMID:8077302
- Men1 (menin 1): ISO PMID:12030908
- Gh1 (growth hormone 1): ISO from CTD PMID:19420816
- Srsf1 (serine and arginine rich splicing factor 1): ISO PMID:23462647
- Pttg1 (PTTG1 regulator of sister chromatid separation, securin): IMP PMID:9092795
- Ghrh (growth hormone releasing hormone): ISO PMID:1425411
- Il6st (interleukin 6 cytokine family signal transducer): IDA PMID:15538938
- Clu (clusterin): treatment, ISO PMID:23051594
- Cdkn1a (cyclin-dependent kinase inhibitor 1A): ISO PMID:18981426
- Agtr1a (angiotensin II receptor, type 1a): ISO from CTD PMID:16977796
- Igf1 (insulin-like growth factor 1): ISO from CTD PMID:1611713
- Prl (prolactin): ISO from CTD PMID:2274009
- Cdkn1b (cyclin-dependent kinase inhibitor 1B): ISO from CTD PMID:16391232
- Hnrnpk (heterogeneous nuclear ribonucleoprotein K): IEP PMID:12716410
- Esr2 (estrogen receptor 2): ISO PMID:11081187

Further genes annotated to more specific terms (19):
Usp8, Map2k2, Hpgd, Meis1, Cdh23, Aip, Nog, Grk2, Bmp4, Gpr101, Ptgs2, Myc, Alk, Lztr1, Gnai2, Avpr1b, Npy5r, Cdkn1b<we>, Cebpd
